Organism: Homo sapiens
Source: Harmonizome dataset CORUM Protein Complexes
Set type: protein complex
Association: protein-protein complex associations from curated complexes
Measurement: association by literature curation

Genes (10):
- ZBTB33 (zinc finger and BTB domain containing 33)
- KIF11 (kinesin family member 11)
- NCOR1 (nuclear receptor corepressor 1)
- TRIM33 (tripartite motif containing 33)
- GPS2 (G protein pathway suppressor 2)
- KDM4A (lysine demethylase 4A)
- TBL1X (transducin beta like 1 X-linked)
- HDAC3 (histone deacetylase 3)
- CORO2A (coronin 2A)
- TBL1XR1 (TBL1X/Y related 1)

Set: Kaiso-NCOR complex
Link: http://mips.helmholtz-muenchen.de/genre/proj/corum/complexdetails.html?id=2183
